Terminal nucleotidyltransferase 4A (TENT4A)
Therapeutic Target Database, clinical trial target

Gene: TENT4A
Synonyms: DNA polymerase sigma; LAK-1; Non-canonical poly(A) RNA polymerase PAPD7; PAP-associated domain-containing protein 7; TRAMP-like complex polyadenylate polymerase; Terminal guanylyltransferase; Terminal uridylyltransferase 5; TUTase 5; Topoisomerase-related function protein 4-1; TRF4-1
Class: DNA polymerase type-B
EC number: EC 2.7.7.-; EC 2.7.7.19
Function: Terminal nucleotidyltransferase that catalyzes preferentially the transfer of ATP and GTP on RNA 3' poly(A) tail creating a heterogeneous 3' poly(A) tail leading to mRNAs stabilization by protecting mRNAs from active deadenylation (PubMed:23376078, PubMed:30026317). Also functions as a catalytic subunit of a TRAMP-like complex which has a poly(A) RNA polymerase activity and is involved in a post-transcriptional quality control mechanism. Polyadenylation with short oligo(A) tails is required for the degradative activity of the exosome on several of its nuclear RNA substrates. Has no terminal uridylyltransferase activity, and does not play a role in replication-dependent histone mRNA degradation via uridylation (PubMed:23376078). {ECO:0000269|PubMed:23376078, ECO:0000269|PubMed:30026317}.

Drugs by highest clinical status
Phase 1: GSK3965193
